microRNA set: POLH
Species: Homo sapiens
Database: miEAA, NPInter mature

microRNAs (8):
- hsa-miR-183-3p
- hsa-miR-3120-3p
- hsa-miR-3126-3p
- hsa-miR-3140-3p
- hsa-miR-377-3p
- hsa-miR-425-3p
- hsa-miR-545-3p
- hsa-miR-548p
